GO term: methenyltetrahydrofolate cyclohydrolase activity
Species: Bos taurus
Database: Gene Ontology annotations
Description: Catalysis of the reaction: 5,10-methenyltetrahydrofolate + H2O = 10-formyltetrahydrofolate.
Identifier: GO:0004477
Synonyms: 5,10-methenyl-THF cyclohydrolase activity
Parent terms: is a cyclohydrolase activity
Aspect: molecular function
Evidence codes: IBA biological aspect of ancestor; IEA electronic annotation; ISS sequence or structural similarity

Genes annotated directly (3):
- MTHFD1 (methylenetetrahydrofolate dehydrogenase, cyclohydrolase and formyltetrahydrofolate synthetase 1): enables, IEA
- MTHFD2 (methylenetetrahydrofolate dehydrogenase (NADP+ dependent) 2, methenyltetrahydrofolate cyclohydrolase): enables, IEA; ISS; IBA
- MTHFD2L (methylenetetrahydrofolate dehydrogenase (NADP+ dependent) 2 like): enables, IEA; IBA
